ACROLEIN
Homo sapiens, Probes & Drugs

Targets (4):
- SLC6A3 (solute carrier family 6 member 3): biochemical pActivity 4.28
- ALDH1A1 (aldehyde dehydrogenase 1 family member A1): biochemical pActivity 7.65
- TSHR (thyroid stimulating hormone receptor): biochemical pActivity 4.4
- TRPA1 (transient receptor potential cation channel subfamily A member 1): agonist; biochemical pActivity 5.3; cellular pActivity 4.94
